absent cilium
Xenopus tropicalis, Xenbase phenotype annotations

Absence of cilium.

Identifier: XPO:0125577
Synonyms: missing cilium

Genes whose perturbation gives this phenotype (2):
- nup205 (nucleoporin 205kDa): morpholino injection PMID:33065118
- nup93 (nucleoporin 93kDa): morpholino injection PMID:33065118
